Term: Kabuki syndrome
Species: Homo sapiens
Database: DISEASES (Jensen lab), knowledge channel; confidence from 1 to 5
Description: A syndrome characterized by multiple congenital anomalies and mental retardation. Other characteristics include a peculiar facial gestalt, short stature, skeletal and visceral abnormalities, cardiac anomalies, and immunological defects.
Identifier: DOID:0060473
Synonyms: Kabuki make up syndrome; Kabuki makeup syndrome; KMS; Niikawa-Kuroki syndrome
Parent terms: is a syndrome; is a vestibular disease; is a hematopoietic system disease; is a Multiple Abnormalities

Genes annotated directly (2):
- KDM6A (lysine demethylase 6A): confidence 5, MedlinePlus
- KMT2D (lysine methyltransferase 2D): confidence 5, MedlinePlus
